Organism: Mus musculus (genes given as human orthologs)
Source: Harmonizome dataset MPO Gene-Phenotype Associations
Set type: phenotype
Association: gene-phenotype associations from phenotyping studies of knockout mice
Measurement: association by various assays depending on phenotype

Genes (27):
- BIRC5 (baculoviral IAP repeat containing 5)
- CISD1 (CDGSH iron sulfur domain 1)
- COQ9 (coenzyme Q9)
- COX17 (cytochrome c oxidase copper chaperone COX17)
- DNAJC15 (DnaJ heat shock protein family (Hsp40) member C15)
- DNM1L (dynamin 1L)
- GAMT (guanidinoacetate N-methyltransferase)
- HSPD1 (heat shock protein family D (Hsp60) member 1)
- KCNA1 (potassium voltage-gated channel subfamily A member 1)
- LCLAT1 (lysocardiolipin acyltransferase 1)
- MT-CO1 (mitochondrially encoded cytochrome c oxidase I)
- MT-ND6 (mitochondrially encoded NADH dehydrogenase 6)
- MTERF2 (mitochondrial transcription termination factor 2)
- MTFR1 (mitochondrial fission regulator 1)
- NDUFAF2 (NADH:ubiquinone oxidoreductase complex assembly factor 2)
- NDUFS4 (NADH:ubiquinone oxidoreductase subunit S4)
- NOA1 (nitric oxide associated 1)
- PDSS2 (decaprenyl diphosphate synthase subunit 2)
- PINK1 (PTEN induced kinase 1)
- POLG (DNA polymerase gamma, catalytic subunit)
- PTCD2 (pentatricopeptide repeat domain 2)
- SCO2 (synthesis of cytochrome C oxidase 2)
- TFAM (transcription factor A, mitochondrial)
- TGM2 (transglutaminase 2)
- THRA (thyroid hormone receptor alpha)
- TK2 (thymidine kinase 2)
- UCP3 (uncoupling protein 3)

Gene set: abnormal oxidative phosphorylation
any anomaly in the process of phosphorylation of ADP to ATP that accompanies the oxidation of a metabolite through the operation of the respiratory chain; oxidation of compounds establishes a proton gradient across the membrane, providing the energy for ATP synthesis (Mammalian Phenotype Ontology, MP_0010959)
Link: http://www.informatics.jax.org/searches/Phat.cgi?id=MP:0010959
